Organism: Arabidopsis thaliana
Source: Gene Ontology annotations
Aspect: biological process
Evidence codes: IBA biological aspect of ancestor

Genes annotated directly: involved in, IBA (4):
APC2, CDC27a, HBT, EMB2771

GO term: metaphase/anaphase transition of mitotic cell cycle
The cell cycle process in which a cell progresses from metaphase to anaphase during mitosis, triggered by the activation of the anaphase promoting complex by Cdc20/Sleepy homolog which results in the degradation of Securin.
Identifier: GO:0007091
Synonyms: metaphase/anaphase transition by anaphase-promoting complex-dependent proteasomal ubiquitin-dependent protein catabolic process; mitotic metaphase/anaphase transition
Parent terms: is a mitotic cell cycle phase transition; is a metaphase/anaphase transition of cell cycle
